Organism: Homo sapiens
Source: Alliance of Genome Resources disease annotations
Evidence codes: IAGP association of genotype and phenotype

Associated genes (1):
- MAPKBP1 (mitogen-activated protein kinase binding protein 1): implicated, IAGP

Disease: nephronophthisis 20
A nephronophthisis that has material basis in homozygous or compound heterozygous mutation in the MAPKBP1 gene on chromosome 15q15.
Identifier: DOID:0111127
Synonyms: MAPKBP1-RELATED CONDITION; NPHP20
Parent terms: is a nephronophthisis
